microRNA set: CAUCUCU
Species: Gallus gallus
Database: miEAA, miRBase Seed family mature

microRNAs (1):
gga-miR-1560-3p
